# phasmid socket absent WBPhenotype:0001225

Organism: Caenorhabditis elegans
Source: WormEnrichr library RNAi Phenotypes WormBase 2018
Set type: genes associated with a phenotype

Genes (10):
- bet-1 (Bromodomain-containing protein bet-1)
- ham-3 (SWI/SNF chromatin-remodeling accessory subunit 1)
- K03B8.4 (uncharacterized protein)
- let-526 (ARID domain-containing protein)
- pbrm-1 (Bromo domain-containing protein;HMG box domain-containing protein)
- pop-1 (Protein pop-1)
- snfc-5 (SWI/SNF Subunit INI1 DNA binding domain-containing protein)
- swsn-2.2 (SWI/SNF chromatin-remodeling accessory subunit 2)
- Y48G8AL.15 (nucleoside-diphosphate kinase)
- Y65B4BL.6 ((Na+)-NQR maturation NqrM)
